Cell type: Megakaryocytes, Embryos
Species: Homo sapiens
Database: singleCellBase
Papers: Decoding Human Megakaryocyte Development
Tissue: Embryos

Markers, PMID 33340451 (5):
CD41a, CD9, GP1BA, ITGA2B, SELP
